Set: G-401
Species: Homo sapiens
Database: Harmonizome dataset GDSC Cell Line Gene Expression Profiles
Description: A human cell line derived from a pediatric patient initially classified as Wilm's tumor, reclassified as deriving from a rhabdoid tumor of the kidney (Experimental Factor Ontology, EFO_0002179)
Set type: cell line
Association: gene-cell line associations by differential expression of gene across cell lines
Measurement: gene expression by microarray

High expression (335):
CALCOCO1, ZFYVE26, CRY1, POLL, LGI1, ACTN3, RIMS2, ASMTL, MAP9, ARID3B, CTSF, BTAF1, CD177, NXPH3, HSPB2, TMEM160, EIF3F, AQR, PSG6, MSX1, GSTM5, HEXB, PSG9, GNG13, CUEDC2,
RHOBTB1, ZFR2, DFFA, PPFIA3, PROCR, CNNM2, WNK1, CREG1, KCNG2, PIGC, HELZ, GSG1, CCS, LMX1B, PRKG1, MAP2K5, PSG3, LHX6, NMRK2, STX18, DPYS, RBPJ, FGD1, CA11, SAE1,
ACSBG1, NPM3, NYNRIN, HMGCR, OSBP, SPAG6, MARK4, CRYGB, MYOC, NANOG, ANGPT2, PRDM4, MACO1, ACACA, LIN28A, LEMD3, ATP2A1, ANAPC13, GTF2F1, BAX, BFAR, MEOX1, INSL3, MAPK12, FGF8,
MBL2, PER3, PYGO1, GPC3, KCNJ2, SYNGR3, ADGRL1, ZNF467, CUL7, KIF24, PLCB2, DCSTAMP, KAZALD1, PYGM, FAM234B, SNRPA, HABP4, QRICH1, F2R, ACR, EFNB3, GCHFR, DLX2, GALNT11, KIDINS220,
RPRM, FGFR2, GNPDA1, DBT, LIN7B, ISYNA1, COL11A1, IMPACT, ATG4B, CALY, LCMT1, ZMYM3, MCPH1, DLX4, RHD, SDS, HRC, PSG7, RPA1, FDXR, GPR50, CABP1, OLFML1, CCDC81, GYS1,
CA14, HERC1, TRAPPC6A, TPSD1, CLN8, BCKDHA, GABRA5, ID3, BIRC7, PDLIM7, CAND2, KCNJ4, MPP2, CROCC, PSG4, AMELX, TNRC6B, PALMD, SMAD6, ODF1, APOC1, HSBP1, NID1, FERMT2, HTT,
SPRY1, RGS14, ZNF614, CHD5, RIN1, WIF1, GCNT2, COL26A1, PSG1, PIK3R2, PPP2R1A, PSG2, RBM4, HSD17B14, GEM, HEBP1, CDC34, PLPPR4, SEMA6B, CRABP2, HPD, TAF6, TOMM40, GRTP1, OCEL1,
BMI1, MMRN1, TMPRSS15, GAD1, CTF1, GEMIN4, KDELR1, GUCY1A2, LARS2, PLEKHA4, OR2F1, TSPYL2, ICAM5, PNKP, SERPINF1, TBXA2R, CECR7, CRLF1, NIPSNAP1, VCL, TP53I11, TSR1, DBP, CRYAB, SERTAD3,
EPOR, SLC8A2, EXTL1, ASGR1, SAP130, BCKDK, LDB1, NELFA, TWNK, LTBP4, PIK3C2A, MSX2, SIRT3, TNNI3, HOXC6, ASB6, ATP4A, FMO1, RSPH14, MTCH2, TNNT1, FKBP10, TXNRD3, CSN3, DEGS1,
FKBP1B, APBB3, MME, TSGA10, SLC25A15, NOS3, SKIC8, HOXC8, FGF20, ATPAF2, RSL1D1, MKS1, SLC24A2, APOE, RBM15B, F2RL2, PSG5, UBQLN3, GDF11, SGCA, ZNF480, CCT8, METRN, SERPINF2, CIB2,
TNKS2, EMP1, RTN2, PRKCZ, CRX, SNCA, SRBD1, EI24, CRYGC, EML2, EPB41L5, DIXDC1, APPL1, SUCLG2, CNTNAP1, CA6, SNAI1, HOXC13, GPR20, SPIN2A, PLTP, ATP10A, RPS6KA1, FBXO28, FZD2,
NFKBIE, H2BC13, DEAF1, ATP5F1A, MED28, MADCAM1, PPP2R1B, C5AR1, GTPBP6, RPL23AP7, GPR157, HMGA2, SERPINB10, USP34, RPAP1, CPN2, AP2A2, LRRC20, CEACAM8, CACNA1B, MYH1, APOBEC3C, CHAT, EXOSC7, ALDH7A1,
OR3A3, GPR17, NR2F6, DYNC1I2, ALPG, ZNF35, AGTPBP1, PLCH1, BAP1, PDE6G, RAD51B, MAPK11, SHOX2, TECTA, ELOVL6, FBXL2, FIG4, APCS, ATP8B1, SHC2, ATP1B2, WHRN, GUCA2B, AZU1, VPS53,
JUND, GAMT, PPM1H, TAAR2, TRIAP1, CTNNBIP1, SPG7, ERCC2, DDX17, ABR

Low expression (112):
- MRFAP1L1 (Morf4 family associated protein 1 like 1)
- DDT (D-dopachrome tautomerase)
- NAB1 (NGFI-A binding protein 1)
- NEK7 (NIMA related kinase 7)
- PDLIM5 (PDZ and LIM domain 5)
- SMARCB1 (SWI/SNF related BAF chromatin remodeling complex subunit B1)
- SCRN3 (secernin 3)
- MIF (macrophage migration inhibitory factor)
- TJP2 (tight junction protein 2)
- BTG1 (BTG anti-proliferation factor 1)
- GSTK1 (glutathione S-transferase kappa 1)
- HLA-DRB1 (major histocompatibility complex, class II, DR beta 1)
- CD47 (CD47 molecule)
- LMO4 (LIM domain only 4)
- CAMK2B (calcium/calmodulin dependent protein kinase II beta)
- ACSL4 (acyl-CoA synthetase long chain family member 4)
- DAAM1 (dishevelled associated activator of morphogenesis 1)
- TAOK3 (TAO kinase 3)
- CABIN1 (calcineurin binding protein 1)
- PLPP3 (phospholipid phosphatase 3)
- OXCT1 (3-oxoacid CoA-transferase 1)
- MRPS10 (mitochondrial ribosomal protein S10)
- IL6ST (interleukin 6 cytokine family signal transducer)
- TICAM1 (TIR domain containing adaptor molecule 1)
- MGST2 (microsomal glutathione S-transferase 2)
- TDRD7 (tudor domain containing 7)
- NLRX1 (NLR family member X1)
- RAB21 (RAB21, member RAS oncogene family)
- AFF1 (ALF transcription elongation factor 1)
- MBNL1 (muscleblind like splicing regulator 1)
- PMAIP1 (phorbol-12-myristate-13-acetate-induced protein 1)
- TFAP4 (transcription factor AP-4)
- PLSCR1 (phospholipid scramblase 1)
- LY96 (lymphocyte antigen 96)
- DNAI4 (dynein axonemal intermediate chain 4)
- GLRX (glutaredoxin)
- PGGT1B (protein geranylgeranyltransferase type I subunit beta)
- WDR25 (WD repeat domain 25)
- MT1F (metallothionein 1F)
- MYO1B (myosin IB)
- NUDT13 (nudix hydrolase 13)
- NRCAM (neuronal cell adhesion molecule)
- STK17B (serine/threonine kinase 17b)
- OXR1 (oxidation resistance 1)
- PPP3CA (protein phosphatase 3 catalytic subunit alpha)
- ANKH (ANKH inorganic pyrophosphate transport regulator)
- ARHGAP26 (Rho GTPase activating protein 26)
- LCMT2 (leucine carboxyl methyltransferase 2)
- DYNLT3 (dynein light chain Tctex-type 3)
- CYP17A1 (cytochrome P450 family 17 subfamily A member 1)
- CTSC (cathepsin C)
- SLC25A44 (solute carrier family 25 member 44)
- ARL15 (ARF like GTPase 15)
- HDAC9 (histone deacetylase 9)
- HAX1 (HCLS1 associated protein X-1)
- F8A1 (coagulation factor VIII associated 1)
- TRIM36 (tripartite motif containing 36)
- MID1IP1 (MID1 interacting protein 1)
- PTPRK (protein tyrosine phosphatase receptor type K)
- MT1G (metallothionein 1G)
- NABP1 (nucleic acid binding protein 1)
- MSTO1 (misato mitochondrial distribution and morphology regulator 1)
- DPYD (dihydropyrimidine dehydrogenase)
- KLHL2 (kelch like family member 2)
- ZBTB18 (zinc finger and BTB domain containing 18)
- PLD1 (phospholipase D1)
- RARB (retinoic acid receptor beta)
- TSC22D3 (TSC22 domain family member 3)
- CD58 (CD58 molecule)
- MYLIP (myosin regulatory light chain interacting protein)
- SUMO3 (small ubiquitin like modifier 3)
- CA5BP1 (carbonic anhydrase 5B pseudogene 1)
- TAGLN2 (transgelin 2)
- PAM (peptidylglycine alpha-amidating monooxygenase)
- SH3TC1 (SH3 domain and tetratricopeptide repeats 1)
- GPX1 (glutathione peroxidase 1)
- NMI (N-myc and STAT interactor)
- SSH3 (slingshot protein phosphatase 3)
- CYB5A (cytochrome b5 type A)
- LIMA1 (LIM domain and actin binding 1)
- PODXL (podocalyxin like)
- NFIL3 (nuclear factor, interleukin 3 regulated)
- CHCHD7 (coiled-coil-helix-coiled-coil-helix domain containing 7)
- PRKD3 (protein kinase D3)
- GFOD1 (Gfo/Idh/MocA-like oxidoreductase domain containing 1)
- ARHGEF1 (Rho guanine nucleotide exchange factor 1)
- GRAMD2B (GRAM domain containing 2B)
- ITGB8 (integrin subunit beta 8)
- NMB (neuromedin B)
- SUN2 (Sad1 and UNC84 domain containing 2)
- MFSD1 (major facilitator superfamily domain containing 1)
- UQCRQ (ubiquinol-cytochrome c reductase complex III subunit VII)
- PLEKHF2 (pleckstrin homology and FYVE domain containing 2)
- ADAMTS20 (ADAM metallopeptidase with thrombospondin type 1 motif 20)
- INSIG2 (insulin induced gene 2)
- TATDN2 (TatD DNase domain containing 2)
- MYO10 (myosin X)
- MOCS1 (molybdenum cofactor synthesis 1)
- EGLN1 (egl-9 family hypoxia inducible factor 1)
- MT1H (metallothionein 1H)
- MYD88 (MYD88 innate immune signal transduction adaptor)
- GGH (gamma-glutamyl hydrolase)
- OR2H2 (olfactory receptor family 2 subfamily H member 2)
- FICD (FIC domain protein adenylyltransferase)
- SERINC3 (serine incorporator 3)
- SOX4 (SRY-box transcription factor 4)
- RYR1 (ryanodine receptor 1)
- BOLA1 (bolA family member 1)
- TINF2 (TERF1 interacting nuclear factor 2)
- GCA (grancalcin)
- HERPUD1 (homocysteine inducible ER protein with ubiquitin like domain 1)
- AMMECR1 (AMMECR nuclear protein 1)
